GO term: arachidonate binding
Species: Sus scrofa
Database: Gene Ontology annotations
Description: Binding to arachidonic acid, a straight chain fatty acid with 20 carbon atoms and four double bonds per molecule. Arachidonic acid is the all-Z-(5,8,11,14)-isomer.
Identifier: GO:0050544
Synonyms: arachidonic acid binding
Parent terms: is a icosanoid binding; is a icosatetraenoic acid binding
Aspect: molecular function
Evidence codes: IEA electronic annotation; ISS sequence or structural similarity

Genes annotated directly (3):
- ALOX5AP (arachidonate 5-lipoxygenase activating protein): enables, IEA; ISS
- GPR31 (G protein-coupled receptor 31): enables, IEA
- TMEM175 (transmembrane protein 175): enables, IEA
